Organism: Macaca mulatta
Source: Gene Ontology annotations
Aspect: biological process
Evidence codes: IEA electronic annotation

Genes annotated directly (3):
- DNAJB1 (DnaJ heat shock protein family (Hsp40) member B1): involved in, IEA
- GRN (granulin precursor): involved in, IEA
- POFUT2 (protein O-fucosyltransferase 2): involved in, IEA

Further genes annotated to more specific terms (1):
NAA10

GO term: positive regulation of protein folding
Any process that activates or increases the frequency, rate or extent of protein folding.
Identifier: GO:1903334
Synonyms: up regulation of protein folding; up-regulation of protein folding; upregulation of protein folding
Parent terms: is a positive regulation of cellular process; is a regulation of protein folding
Regulates: positively regulates protein folding
Child terms with annotated genes: positive regulation of protein refolding (1)
